Organism: Schizosaccharomyces pombe
Source: PomBase single-locus phenotype annotations

Genes whose perturbation gives this phenotype (5):
- atf1 (Atf-CREB family transcription factor Atf1): atf1delta (deletion, cell growth assay) PMID:9585505
- ctt1 (catalase A): ctt1delta (deletion, cell growth assay) PMID:27005325
- egt1 (ergothioneine biosynthesis protein Egt1): egt1delta (deletion, cell growth assay) PMID:27005325
- pcs2 (phytochelatin synthetase): pcs2delta (deletion, cell growth assay) PMID:27005325
- prr1 (stress-responsive DNA-binding transcription factor Prr1): prr1-D418E (amino_acid_mutation, Not assayed or wild type, cell growth assay) PMID:20919928

Phenotype: normal growth on tert-butyl hydroperoxide
A phenotype in which vegetative cell population growth is normal (i.e. indistinguishable from wild type) in a medium containing tert-butyl hydroperoxide (t-BOOH, TBHP).
Identifier: FYPO:0001239
Synonyms: normal cell population growth in presence of tert-butyl hydroperoxide; normal cell population growth on 2-methyl-prop-2-yl-hydroperoxide; normal cell population growth on tert-butyl hydroperoxide; normal growth on t-BOOH; normal growth on TBHP; normal vegetative cell population growth on tert-butyl hydroperoxide
Parent terms: is a normal vegetative cell population growth
